Organism: Schizosaccharomyces pombe
Source: Gene Ontology annotations
Aspect: molecular function
Evidence codes: IBA biological aspect of ancestor; IEA electronic annotation; ISO sequence orthology

Genes annotated directly (3):
- yta12 (m-AAA protease Yta12): enables, IEA
- lon1 (Lon protease): enables, IEA; IBA
- yme1 (i-AAA protease Yme1): enables, IEA; IBA; ISO (has input inh1) PMID:12524335; ISO (has input tim10) PMID:26182355

GO term: ATP-dependent peptidase activity
Catalysis of the hydrolysis of peptide bonds, driven by ATP hydrolysis.
Identifier: GO:0004176
Parent terms: is a peptidase activity; is a ATP-dependent activity
